# positive regulation of gap junction assembly

Organism: Rattus norvegicus
Source: Gene Ontology annotations
Aspect: biological process
Evidence codes: IEA electronic annotation; ISO sequence orthology

Any process that activates or increases the frequency, rate or extent of gap junction assembly.

Genes annotated directly (3):
- Ace2 (angiotensin converting enzyme 2): involved in, IEA; ISO
- Cntnap2 (contactin associated protein 2): involved in, IEA; ISO
- Irx3 (iroquois homeobox 3): involved in, IEA; ISO

Genes annotated directly: involved in, ISO (4):
Cav1, Tbx5, Agt, Hopx

Identifier: GO:1903598
Synonyms: up regulation of gap junction assembly; up-regulation of gap junction assembly; upregulation of gap junction assembly
Parent terms: is a positive regulation of cell junction assembly; is a regulation of gap junction assembly
Regulates: positively regulates gap junction assembly
